# ZC3H15

Organism: Homo sapiens
Source: miEAA, NPInter mature

microRNAs (3):
hsa-miR-542-3p, hsa-miR-652-3p, hsa-miR-96-5p
